Set: MP_STOMATOCYTOSIS
Species: Mus musculus
Database: MSigDB 2026.2.Mm, Mammalian Phenotype Ontology
Description: deformation of red blood cells to a cup-like shape, with swelling and with an elongated area of central pallor, instead of the normal biconcave shape
Exact source: MP:0010074

Members (6):
- Abcg5 (ATP binding cassette subfamily G member 5)
- Piezo1 (piezo-type mechanosensitive ion channel component 1)
- Ank1 (ankyrin 1, erythroid)
- Mfsd2b (MFSD2 lysolipid transporter B, sphingolipid)
- Slc4a1 (solute carrier family 4 (anion exchanger), member 1)
- Prkab1 (protein kinase, AMP-activated, beta 1 non-catalytic subunit)
